# cytoplasmic vesicle

Organism: Homo sapiens
Source: Harmonizome dataset COMPARTMENTS Curated Protein Localization Evidence Scores
Set type: cellular component
Association: protein-cellular component associations by integrating evidence from manual literature curation
Measurement: association by literature curation

A vesicle formed of membrane or protein, found in the cytoplasm of a cell. (Gene Ontology, GO_0031410)

Genes (1032):
SPPL3 IGF2R SPG21 GGA2 SLC18A2 SLC18A1 SLC17A5 SYT1 SYT4 SYP VGF PPT1 ADAM10 PCSK2 PCSK1 CLINT1 AHRR OPTN HFE GPR143 RIN3 RAB6B KLHL12 GPHRB GPHRA
GCHFR CALY RAB27A RAB27B SPAST BLOC1S6 OCA2 AP1S1 ATP10B CTSH CTSD CTSG TMEM33 CRHBP USP6NL USP14 VWF PPIB TF ZFYVE21 ITGB1 ITGB3 RAN HERC3 PTPN23
KLK5 KLK7 COPS4 COPS5 CEMIP LACRT DENND1A DST VPS53 SOD1 SERPINA5 HCK DAB2 RAB5B FCHO2 SNX33 CPA3 TMED7 TMED2 TMED9 DVL2 TMEM67 PHETA2 PHETA1 ITM2B
KIAA0319L RAB22A GCH1 CLTCL1 CXCR4 KNL1 ZNRF2 SYN3 PHLDA1 AP2A1 OCRL ARHGAP21 SLA2 GNA13 ACRV1 ATP6V0A1 SPG11 ECE2 CAV2 CAV1 PLA2G4A HIP1 CSPG5 ELANE DMTN
DMBT1 PDGFRB CANX SLC24A5 GPER1 ERP29 ARHGEF2 RHBG RAB8B RAB8A ADGRF5 PIK3C2A AP1S2 AP1S3 MLC1 SMAGP LAMP3 LAMP2 TICAM2 FES SEC31B SEC31A SYTL2 VOPP1 ARRB2
ARRB1 GPNMB CNST ANXA3 MMP14 GPRC5A GPRC5C IL33 AZU1 CLN3 DTNBP1 RAB7A GGH COPB1 COPB2 SNX17 SNX18 NUMB SPARC DBH PRG2 PRDX5 AP3S1 NCS1 ESD
NRSN1 GRM4 ECPAS NKD2 DGKD BLOC1S5 VEGFA BLOC1S3 FLOT1 FLOT2 APPBP2 SPAG9 GOPC STEAP2 ABCA3 SCN8A TPP1 SPACA7 SPACA3 SPX SPPL2A SPPL2B AFTPH ATP1A1 DENND4C
RAC1 RASSF9 MPO HSP90B1 AGFG1 TREML1 SEC24D SEC24C PMEL COPZ1 COPZ2 STX3 STX4 STX6 BRCA2 TFRC COPG2 DAB2IP CD63 SREBF2 SREBF1 RAB20 RAB21 RAB23 RAB25
ARRDC1 ARRDC2 YKT6 TOR1A SLC3A2 SFTPD FGFR2 FGFR3 FGFR1 AP2S1 SDCBP SLC39A2 SLC39A4 VAMP3 VAMP2 SEC13 CORO1A CARTPT SNAP23 CCT4 SNX6 SNX5 GABRA2 NEU1 OPRL1
SLC30A5 TYRP1 TMEM198 AP1M2 AP1M1 PSMC5 MARCHF1 MARCHF2 MARCHF8 DUSP16 CRISP3 VPS11 HYAL3 HYAL2 HYAL1 UNC13D TNK2 BACE1 RAB10 RAB13 RAB14 RAB17 RAB1A LMAN2L IFT74
SNX9 PDIA6 PDIA4 PDIA3 DIPK2A SYBU SPINK5 RAB9A RAB9B CCDC88A HTT RACGAP1 SEPTIN5 FNBP1 NAPSA WIPI1 PDE6D NCALD ABCC4 OVGP1 DNAJC5 ATP6V1B2 ATM TAOK2 CLTA
CLTC CLTB FLG ZDHHC17 RILP ICA1 AP1B1 RAB43 IL15RA RAB11A RAB11B AP2M1 ARF6 RAB11FIP1 RAB11FIP4 CLIP1 VMA21 ANXA11 MAPKAP1 HSP90AB1 AMPH PRSS16 SCYL2 SCYL1 STXBP1
STXBP3 STXBP2 RABEP1 TLR7 DMXL2 MYOC MYOF MYO6 SLC11A2 MTSS1 FURIN C2CD5 VPS54 FASLG LTF KDR MLANA VPS33B PICALM TBC1D2 TBC1D7 AMOT THBS2 AP1G1 AP1G2
HSP90AA1 RAB37 RAB35 RAB34 RAB32 RAB31 RAB38 PDCD6IP HSPA8 RPN1 NOSTRIN CYLC1 SNAPIN HIP1R SLC1A5 SLC2A4 SLC2A1 ADD2 DPP4 CNP NTS HPS4 HPS1 YIPF5 GIPC1
SELP ITGAV CFD ITGA2B HLA-DQB1 HLA-DQB3 HLA-DQB2 LNPEP TMEM163 TMEM168 SLC18A3 SLC17A6 SLC17A7 SYT2 MARCO TIMP1 HLA-B HLA-A HLA-G HLA-F ACTN2 ACTN1 ACTN4 RAB6A TYR
CALR DCT ARCN1 DEFA1B UBA52 HSPD1 DEFA5 DEFA3 DEFA1 NRP1 PROS1 YWHAQ YWHAH YWHAB YWHAG YWHAE GRIA4 RUSC2 RUSC1 AMN TH SLC17A8 ITGB5 FGG FGA
FGB SNCAIP LRP6 PLEKHF2 HLA-DQA1 HLA-DQA2 MSR1 TRAPPC4 ASTL CRISPLD2 IGF2 IGF1 CXADR LRRK2 SCARF1 AP2B1 DSC2 CUZD1 ANP32E TMSB4X TMED3 SLC11A1 TCIRG1 SLC6A17 HPX
ADAM8 SLC32A1 CAMK2D CAMK2G CAMK2A CAMK2B PF4 SCFD1 PALM AQP6 AQP2 HCRT SV2A SV2C SV2B SPIRE1 SPIRE2 CTLA4 SYN1 TGFA GRIN1 B2M APP AP2A2 HILPDA
LDLR ATP6V0A4 ATP6V0A2 APOE APOB APBA1 UNC93B1 HP STAB1 STAB2 ECE1 ZP3 ZP2 CPE GRIA3 CYBB CYBA ROR2 TMEM187 ARFGEF2 FZD2 FZD4 FZD5 PICK1 MME
ABCA12 HLA-C HLA-E SFN F13A1 UBB UBC NOS3 ATP6V0B ATP6V0C LAMP5 EPN3 GALNT15 PDGFA PDGFB SAR1B SYTL1 ATP6V0D2 ATP6V0D1 SYNRG DLG4 RALA HYOU1 RP2 WNT5A
SGIP1 KIF1B CACNG8 CACNG3 SSPN APOA1 MYRIP MMRN1 CD36 NRSN2 HRG TMED10 MARVELD3 MARVELD2 VEGFC VEGFB EXOC3 FNBP1L SH3GL2 GAD1 GAD2 ABCA2 ABCA1 RPH3A CLVS2
GOLIM4 HLA-DPA1 HLA-DRB3 HLA-DRB1 HLA-DRB4 HLA-DRB5 FN1 TBC1D4 HBB SEC24A SEC24B NECAP2 COPG1 MDM2 SYNGR3 SERPINF2 CUBN RAB26 CD74 LEFTY2 INS CA4 FMN2 TRIM72 TGFB1
TGFB2 TGFB3 VAMP1 VAMP7 VAMP8 HSPH1 YWHAZ GRIA2 GRIA1 SLC30A8 SLC30A3 HLA-DPB1 OLFM4 RAB3A GHRL HBA1 SCARB1 NCF1C NCF2 NCF1 NCF4 SERPINE1 HGF SEC23A CD163
CXXC4 SCGB3A2 CD207 PPBP ERG28 ENPEP FCGR1BP FCGR1A CLU KNG1 STING1 LMAN1 SCG5 SCG3 GIP COLEC12 EQTN FMNL1 ALB TGOLN2 MALL CD9 DNM2 PLEKHG5 ATP6V0E1
ATP6V0E2 GJA1 SORT1 ACR ARHGDIG ARHGDIB HBA2 VPS41 AAK1 ZDHHC13 ARFGAP1 RAB4B POMC VEGFD WASL BICD1 RAB11FIP2 RAB11FIP5 GAS6 HLA-DRA SYK PI4K2A BRSK1 TLR9 GHRHR
A2M EGF DVL1 EXOC3L1 CACNG2 CACNG4 AP3B2 ITPR1 COPA COPE SRGAP3 SRGAP2 CLVS1 SYT13 SYT11 RPS27A F5 F8 SERPING1 OCLN SERPINA1 THBS1 GCG TPRG1L AP1AR
SRGN STX12 STX17 RHCG SEMA4C MCFD2 YIPF1 YIPF3 YIPF2 PI4KA BGN MYO5B MYO5A OTOF APH1B PLG MT3 ALDOA SH3KBP1 CHMP4A ADAM15 PCSK5 ATP7A NLGN3 MAP1LC3B2
STOM MARCHF11 CHIC1 KIFC3 ACSBG1 SVOP ECRG4 SPRED2 DENND1C DENND1B VTI1A VTI1B TEKT3 RAB5A TECPR1 RABAC1 ENTPD7 ENTPD4 IRGM BCL2L1 BAIAP2L2 TBC1D17 AP3M1 AP3M2 DAPK2
ULK2 ZNRF1 FYCO1 SYPL1 SYPL2 CLIC4 RND2 RINL HTR2A TM9SF1 PLA2G4D CLK3 ARL14 USO1 TBC1D25 NSG2 CIMAP3 NBR1 LRIG3 INPP5B GRIP1 SAYSD1 SNX15 SNX19 HAX1
NPC1L1 PRDX6 AP3S2 AXIN2 AXIN1 TSSK1B GPRC5B TRAF7 PROM2 ACRBP TP53INP1 TP53INP2 SPAG8 WHAMM GABARAP SPACA4 SCAP NRXN1 CLCN3 NPTX1 MYO1E MYO1C CORO7 DBNL GNAS
CBY2 TMEM35A TMEM74 RGL4 C9orf72 SGK3 VAMP5 SNTB2 WLS SNX2 SNX1 SNX7 ARHGAP30 KCNJ4 FAM3C MARCHF3 SQSTM1 ATP8A1 MFF SERPINE2 ZDHHC8 TIRAP ATG9A ATG9B VEZT
ADA VIPAS39 N4BP3 TEPSIN SLC26A6 SCGN KDELR1 AGTRAP SEC23IP GGNBP2 DNM1L FOLR1 CAMKV CADPS MAP1LC3A MAP1LC3C MAP1LC3B SNX22 SNX21 SNX24 BICD2 ANXA13 MTMR2 STXBP5 TLR1
TLR6 GABARAPL1 GABARAPL3 GABARAPL2 CEP131 WIPF1 AP3B1 SOCS1 CDC50A PACSIN1 PACSIN2 SYT12 AIMP1 DYSF SH3BP4 SCAMP5 SCAMP1 SYNPR DPP7 AHNAK2 COA8 ARC ITGA1 CADPS2 VPS13A
ZPBP IFT88 SYT8 SYT9 SYT3 SYT5 SYT6 SYT7 SMPD1 PCSK9 PCSK4 PLA2G2A CRCP POMT1 TRIM9 SIPA1 SKIL PAM CHIC2 CTSV SYNGR2 LRP2 NTF3 KLK13 PATE4
ALS2CL CAPZA3 IL1B RAB5C DRD2 DRD3 KIF3A TBXA2R ATP6V1E2 BECN1 ITSN1 GARS1 EEA1 ERMAP AMOTL1 AMOTL2 DLL1 RESP18 ULK1 STK16 CTNNA1 SYN2 STON2 RGS19 PLAT
IGFBP2 KCNK9 SEMG1 SEMG2 BIN1 PRF1 ZP1 SLC40A1 DOC2A DOC2B SCGB1A1 SYCN DYNLT4 TBC1D21 SUN1 CACFD1 PIK3C2B FSTL3 CLCA1 LAMP1 EPN2 SYTL4 PTPN1 CAPZB ATP6V1C1
ANGPTL6 PLA2G1B EPS15 PSEN1 LCK SERHL2 FNDC3A SPACA1 STK31 BDNF SYNGR1 SPHK1 CLCN7 PIKFYVE AVP GRIN2B GRIN2A LMBRD1 CDK16 OXT IDUA STX2 LGI3 NECAP1 UVRAG
ATP8B3 PKN1 TSSK2 ZPBP2 CCT6A GNAT3 CTTNBP2 SENP2 BSG SFTPC TRPV4 ARSA HEXB SLC30A7 CHGA CHGB CDC42 PRL DLD FFAR4 ATG14 UMOD PACS1 EBAG9 AMBRA1
SLIRP SPESP1 HGS RAB12 SEC23B GAL EHD3 EHD1 RCBTB2 BTK CAMP TXNDC8 TRIM36 VANGL2 SNORA29 NPPC TRH BMF SCG2 EGFR ADAMTS1 SEPTIN6 MYO7A CD93 PIGT
NTRK1 FABP9 AKAP3 PCLO ERBB2 IZUMO1 LRBA CAPN11 GNAI3 TEX101 ARAP1 KIT PIK3C3 CD46 CATSPER4 CATSPER3 UQCC1 MIB1 ACP3 PRSS12 HAP1 RPH3AL SH3TC2 SNCA SLAMF1
SLC9A6 CFTR GKN1 PTPRN2 GLIPR1L1 PLD4 TRIP11 MPDZ PCSK1N PDPK1 SYT10 SYT17 MAP6D1 SCAMP2 RAB3D RAB3C RAB3B TMEM190 GCK KIF5B TFF3 SLC2A8 IQUB STX1A KCNQ1
ZG16 CADM1 AVPR1A YIPF6 USP8 DDC CD2AP
